# Pericyte, Brain, Glioblastoma

Organism: Homo sapiens
Source: CellMarker 2.0
Tissue: Brain
Condition: Glioblastoma

Marker genes (7):
- αSMA: experiment (PMID 33308315, 33780024)
- CSPG4 (chondroitin sulfate proteoglycan 4): reported as NG2; experiment (PMID 33780024)
- ANPEP (alanyl aminopeptidase, membrane): reported as CD13; experiment (PMID 33308315)
- MCAM (melanoma cell adhesion molecule): reported as CD146; experiment (PMID 33780024)
- PDGFR-β: experiment (PMID 33780024)
- PDGFRβ: experiment (PMID 33308315)
- CD248 (CD248 molecule): experiment (PMID 33308315)

Cell Ontology: CL:0000669
Papers: Characterization and oncolytic virus targeting of FAP-expressing tumor-associated pericytes in glioblastoma. Acta neuropathologica communications 2020 (PMID 33308315) | TGF-β activates pericytes via induction of the epithelial-to-mesenchymal transition protein SLUG in glioblastoma. Neuropathology and applied neurobiology 2021 (PMID 33780024)
